Organism: Mus musculus
Source: Enrichr library MGI Mammalian Phenotype 2017
Set type: genes associated with a phenotype

Genes (13):
- Arsa (arylsulfatase A)
- Canx (calnexin)
- Cav1 (caveolin 1, caveolae protein)
- Clcn2 (chloride channel, voltage-sensitive 2)
- Dscam (DS cell adhesion molecule)
- Ebf1 (early B cell factor 1)
- Eif2b5 (eukaryotic translation initiation factor 2B, subunit 5 epsilon)
- Ephb1 (Eph receptor B1)
- Hspa5 (heat shock protein family A (Hsp70) member 5)
- Map3k12 (mitogen-activated protein kinase kinase kinase 12)
- Mycbp2 (MYC binding protein 2, E3 ubiquitin protein ligase)
- Shank3 (SH3 and multiple ankyrin repeat domains 3)
- Tubb2b (tubulin, beta 2B class IIB)

Gene set: MP:0008128 abnormal brain internal capsule morphology
